regulation of defense response to virus
Gallus gallus, Gene Ontology annotations

Any process that modulates the frequency, rate or extent of the antiviral response of a cell or organism.

Identifier: GO:0050688
Synonyms: regulation of antiviral response
Parent terms: is a regulation of response to biotic stimulus; is a regulation of defense response; is a regulation of response to external stimulus
Regulates: regulates defense response to virus
Child terms with annotated genes: negative regulation of defense response to virus (9); regulation of defense response to virus by host (15)
Aspect: biological process
Evidence codes: IEA electronic annotation

Genes annotated directly (1):
- TRAF3 (TNF receptor associated factor 3): involved in, IEA

Further genes annotated to more specific terms (22):
- SELENOK (selenoprotein K)
- IL12B (interleukin 12B)
- ITCH (itchy E3 ubiquitin protein ligase)
- ZC3H12A (zinc finger CCCH-type containing 12A)
- DTX3L (deltex E3 ubiquitin ligase 3L)
- GH (growth hormone)
- PPM1B (protein phosphatase, Mg2+/Mn2+ dependent 1B)
- RNF26 (ring finger protein 26)
- PCBP2 (poly(rC) binding protein 2)
- MUL1 (mitochondrial E3 ubiquitin protein ligase 1)
- PARP9 (poly(ADP-ribose) polymerase family member 9)
- PTPN22 (protein tyrosine phosphatase non-receptor type 22)
- CGAS (cyclic GMP-AMP synthase)
- C1QBP (complement C1q binding protein)
- STAT1 (signal transducer and activator of transcription 1)
- C6orf106 (C6orf106 homolog)
- TMEM173 (transmembrane protein 173)
- ZDHHC1 (zinc finger DHHC-type containing 1)
- TOMM70 (translocase of outer mitochondrial membrane 70)
- TRAF3IP1 (ubiquitin specific peptidase 40)
- SIN3A (SIN3 transcription regulator family member A)
- TARBP2 (TARBP2, RISC loading complex RNA binding subunit)
